Gene set: PMC6209233 F9
Species: Homo sapiens
Database: Enrichr library PFOCR Pathways 2023
Study: PMC6209233
Set type: genes read from a pathway figure of a published paper
Resource: https://pfocr.wikipathways.org/

Genes (9):
AQP7 CPT2 FABP3 ILK LPL PLTP PPARA UBC UCP1
